Organism: Homo sapiens
Source: ChEA3 tissue library, lung
Content: genes co-expressed with the factor in samples of this tissue

Co-expressed genes (300):
DBNDD1, FBXO17, DKK1, GSK3A, FAM131C, TRNP1, PRAG1, KRT81, PCBD1, ANKRD52, FBL, ZNF280A, MRPL12, BAX, ITGB5, SARS2, GLI1, HOXB6, MRM1, SCAF1, GOLGA8T, RP11-356M20.1, RHPN2, RP11-501C14.7, BCO1,
BOP1, CDR2L, IGF2BP1, ACLY, CCDC106, PRAME, SMYD5, RPS16, NME4, CCT7, CTDNEP1, APLP1, SPR, IGFBP4, GJD3, RSPO3, MYPOP, UBE2Z, PFKP, TRIM28, CLPTM1, RRS1, MGAT5B, CYB5B, CNNM1,
SRC, PGD, IMMT, PAK4, SNX18P7, FZD2, STK32C, HOXB9, CENPV, ATP8A2P1, ERF, DNAJC22, CT47A1, KDELR1, LASP1, SAE1, KIF3C, AHCY, CCDC86, LRRC20, NDUFS5, PRYP1, LRRC59, PRR22, FADS2B,
TOMM40, AIFM2, KAAG1, BAIAP2L2, PELP1, SIGMAR1, TNFRSF1A, MEIS3, TWNK, SLC35F3, PCGF2, AMIGO2, SLC10A4, PTDSS2, MRPS16, CDC25B, AIFM1, PGP, NRG1, PTMS, SMKR1, ADISSP, NEK4P2, SLC25A3, SCARB1,
AEN, SNRPA, NPM3, PVR, UCHL1, TRIM9, TUBB3, NQO1, GEMIN4, ISOC2, GABRB3, RCCD1, AKT1S1, SENP3, EDA2R, GLI2, NME2, NALF2, TUBG1, RMI2, NABP2, LHX2, STK32B, ARSL, SLC4A2,
COASY, RAB5C, SOX12, CACNG7, PRMT1, G6PD, IER5L, VPS37D, TYMS, AKR1C3, C1QBP, SNX12, EFTUD2, RP11-496I2.5, EIF5A, KCNK16, TRIM16, TEX261, GABRA5, PLCD3, SPATA20, PPP5C, RASSF10, PHKA1, UBA2,
AP2B1, DLX1, TEDC2, INO80B-WBP1, SRM, KIFC3, CENPB, CAD, FZD9, ACTN4, STOML2, CLTCL1, SHCBP1, KRT18, GRIN2D, GSR, SNF8, SGK2, SSRP1, HCN2, FDXR, CH17-296N19.1, KCTD15, SLC35B4, CLN6,
TKT, ABCF2, PKM, TIMELESS, MYCLP1, FAM81A, TESC, B4GALNT1, CSGALNACT1, SMARCD1, EPOP, SYMPK, RP1-85D24.1, TP53I3, GIP, CTD-2319I12.3, ATIC, RAB35, PLK1, GCK, G6PC3, SEZ6L, PRYP3, DDX54, AKR1B10,
RP11-178C3.8, PPP2R2C, F2RL1, CCT4, SGTA, EPB41L1, PXMP2, NFKBIB, RPL19, U2AF2, INA, MBTPS2, MEGF8, PFN2, WNT7B, SLC39A14, UBFD1, DTX1, VCP, NT5C3B, PHF23, HOXC9, KLC2, CPNE7, KPNA2,
GSTM3P1, CD99L2, MISP, UQCRFS1, NAT14, CBX1, ZMYND19, PSMD3, PSAT1, NPDC1, RBM42, CCDC34, SRXN1, UCK2, FADS2, TBX18, MRPL23, NPY4R2, DARS2, FOXO1B, RCC1L, GPI, MYO1E, NLN, MLNR,
SLC16A13, AKR1B1, PSMD8, ELOVL2, FADS1, NUP62, ETV4, RP11-294C11.11, MDH2, TMEM97, MRPS34, MZT2B, PSMC4, MCU, SLC1A5, AP2A1, ZNF777, SLC27A4, AKIRIN1, URI1, RAB15, UNG, HNRNPUL1, JPT2, CATSPERQ,
UGDH, IARS2, VDAC1, STIP1, DUSP26, TSSK5P, LRFN4, MARCHF11, ZNF48, MRPL24, BMERB1, MLF2, ATP2A2, GCNT3, COPRS, VCX2, MAP3K10, FH, GRWD1, NR0B1, NLE1, KPNB1, NKX2-5, LRFN3, POFUT1

Transcription factor: HOXB8 (homeobox B8)
